maturation of LSU-rRNA
Xenopus tropicalis, Gene Ontology annotations

Any process involved in the maturation of a precursor Large SubUnit (LSU) ribosomal RNA (rRNA) molecule into a mature LSU-rRNA molecule.

Identifier: GO:0000470
Parent terms: is a rRNA processing; part of ribosomal large subunit biogenesis
Child terms with annotated genes: maturation of LSU-rRNA from tricistronic rRNA transcript (SSU-rRNA, 5.8S rRNA, LSU-rRNA) (15)
Aspect: biological process
Evidence codes: IBA biological aspect of ancestor; IEA electronic annotation

Genes annotated directly (1):
- rpf2 (ribosome production factor 2 homolog): acts upstream of or within, IEA

Genes annotated directly: involved in, IBA (9):
- trmt112 (tRNA methyltransferase subunit 11-2)
- eif6 (eukaryotic translation initiation factor 6)
- rrp15 (ribosomal RNA processing 15 homolog)
- rpl7a (ribosomal protein L7a)
- nop2 (NOP2 nucleolar protein)
- mak16 (MAK16 homolog)
- las1l (LAS1-like, ribosome biogenesis factor)
- nsa2 (NSA2, ribosome biogenesis homolog)
- rpf1 (ribosome production factor 1 homolog)

Further genes annotated to more specific terms (15):
bop1, ddx18, ftsj3, nol9, pak1ip1, pes1, ppan, rbm34, rpl35, rpl37, rpl7, rpl7l1, urb1, wdr12, znhit6
